# IRF4 (interferon regulatory factor 4)

Organism: Homo sapiens
Source: ChEA3 tissue library, skin
Content: genes co-expressed with the factor in samples of this tissue

Co-expressed genes (300):
MLANA, PLXNC1, LZTS1, MBP, MITF, TYR, ITPKB, TTYH2, QPCT, MYO5A, CAPN3, SLC45A2, SLC24A5, PLP1, GPR143, TPCN2, TBC1D16, RRAGD, PAG1, CYP27A1, FARP2, ASAH1, OCA2, IGSF11, RAB27A,
FAM53B, FMN1, CABLES1, SLC1A4, CBX3P7, TNFRSF14, CLCN7, SLC18B1, P2RX7, LYST, PTPRJ, ACP5, MFSD12, NSG1, GMPR, ZNF106, TRIM63, KCNAB2, TYRP1, PMEL, TRIB2, CDK2, GPAT4, OSTM1, HMG20B,
SORT1, WDR81, GAS7, HPS4, MLPH, PAX3, SOX10, SNCA, TBC1D7, ALX1, BACE2, GPNMB, PIR, RASSF3, TDRD7, SLC23A2, ST3GAL4, RENBP, ACCSL, BCL2A1, ZFYVE26, STX7, DCT, KIT, DSTYK,
TRPM1, DIPK1C, TRPV2, ATP6V1B2, WDFY1, PTPRM, CTNNB1, IL17D, TEKTIP1, TDRD3, ABR, RP11-712L6.8, CRYL1, KAT2B, TAMALIN, CYSLTR2, ABCB5, ZNF704, STAT5A, DMXL1, CELF2, PRKD3, GPM6B, AC013264.1, RNF144A,
ST8SIA6, SGK1, CYB561A3, ST3GAL5, SEPTIN4, AMDHD2, PAQR8, BCHE, C19orf12, C10orf90, A2M, EDNRB, MC1R, MMP17, ST6GALNAC3, SLC16A6, MCF2L, LGALS3, CYGB, TUBB4A, LGI3, THEMIS2, ZFYVE16, KIAA0930, MAP3K11,
PRUNE2, ATP10A, ARHGEF11, CYP2U1, FOXD3, DISC1, BAMBI, DUSP4, FERMT3, PPM1H, ETV5, LGALS3BP, TMEM229B, SETDB2, QPRT, ATM, INPP4B, CTSF, SCARB1, APOLD1, SHC4, PIK3CD, PLA1A, GAPDHS, PLEKHA5,
GPR137B, MICAL1, ROPN1B, RFPL2, CCN3, SLC5A10, IGSF3, TRAK2, TMCC2, MLEC, GCNT2P1, DNAJA4, PARP10, TMEM140, PDE4D, HSF4, SEMA4C, ASPA, ABCD1, RGS12, CREBL2, GYPC, HLA-E, GREB1, FBXO7,
CRACD, CCDC154, BCL2, ZEB2, IL16, GCNT2, LIMD1, AP1S2, FCRLA, RAB32, GNG7, ACSS1, TAP1, GJA3, SFTPC, PEPD, GYG2, RPP25, CDS2, ARRB1, DNAJC13, PLEKHH1, APOE, ST3GAL6, MXI1,
RNF213, CFAP61, HSPA12A, HACL2, RETSAT, MAD1L1, PSAP, COX6CP17, DIP2C, HLA-A, RPA2P1, WDR91, CMTM5, GRAMD4, CPSF1P1, H2AC20, CYBA, LMTK1, TRIM2, S100B, RAB38, LRRK2, IFI44L, IL12RB2, RP11-521A24.1,
CPQ, TSPAN10, ATP1A1, KCNJ13, BHLHE41, LIMD2, UBL3, BCAN, GJB1, TACC1, ABCC2, DNASE2B, HPS5, RP11-726G1.1, PPP1R37, MYO9B, CDK5R1, HELZ2, STK32A, BATF, FNIP2, KIF13B, PTTG1IP, HERC2, PHLPP1,
ZC3H12C, SLC6A17, BEST1, P2RY12, MGAT5B, VAT1, MSC, SERPINF1, PRDM7, SNX25, RP11-216P6.2, NLGN1, NRROS, TLR1, SLC2A13, ABCB4, CTD-2146O16.1, SLITRK2, SLC39A6, MIMS2, TMEM215, LSAMP, PLXNA1, PROS1, ATP6V0A1,
SDCBP, SEMA6D, BMF, NFATC2, MEF2C, METTL9, RXRG, SFMBT2, MYO10, ZNF749, SNX10, SGCD, AC002542.2, NAT8B, DAAM2, ARHGAP42, HRH2, PDXDC1, Z98941.1, MDGA2, GAB2, NRG3, HDAC4, CHST11, GPR155
